Organism: Homo sapiens
Source: Probes & Drugs

Targets (4):
- CA1 (carbonic anhydrase 1): inhibitor
- CA2 (carbonic anhydrase 2): inhibitor
- PTGS1 (prostaglandin-endoperoxide synthase 1): biochemical pActivity 8.52
- PTGS2 (prostaglandin-endoperoxide synthase 2): inhibitor; drug target

Compound: POLMACOXIB
